Gene list: RGC-5_cell
Species: Homo sapiens
Database: Enrichr library Jensen TISSUES
Set type: genes or proteins expressed in a tissue or cell type
Resource: http://tissues.jensenlab.org/

Genes (9):
OPN5, OPN1MW, SIGMAR1, POLR2G, POU4F1, RAB12, NMNAT1, OPN3, MYOC
